microRNA set: Tgoln1
Species: Mus musculus
Database: miEAA, NPInter mature

microRNAs (10):
- mmu-miR-106a-5p
- mmu-miR-106b-3p
- mmu-miR-17-3p
- mmu-miR-19a-3p
- mmu-miR-19b-3p
- mmu-miR-20a-3p
- mmu-miR-20b-3p
- mmu-miR-362-5p
- mmu-miR-6383
- mmu-miR-93-3p
